abnormal crista ampullaris neuroepithelium morphology
Mus musculus (genes given as human orthologs), Harmonizome dataset MPO Gene-Phenotype Associations

any structural anomaly in the specialized sensory hair cells of the ampullary crest of the ampulla of each semicircular duct (Mammalian Phenotype Ontology, MP_0004409)

Link: http://www.informatics.jax.org/searches/Phat.cgi?id=MP:0004409
Set type: phenotype
Association: gene-phenotype associations from phenotyping studies of knockout mice
Measurement: association by various assays depending on phenotype

Genes (11):
- CHD7 (chromodomain helicase DNA binding protein 7)
- DLX5 (distal-less homeobox 5)
- ESPN (espin)
- KCNJ10 (potassium inwardly rectifying channel subfamily J member 10)
- KCNQ1 (potassium voltage-gated channel subfamily Q member 1)
- LOC102723475 (potassium voltage-gated channel subfamily E regulatory subunit 1B)
- MYO6 (myosin VI)
- NTRK2 (neurotrophic receptor tyrosine kinase 2)
- POU4F3 (POU class 4 homeobox 3)
- SLITRK6 (SLIT and NTRK like family member 6)
- ZEB1 (zinc finger E-box binding homeobox 1)
